# MAPKBP1

Organism: Homo sapiens
Source: miEAA, NPInter mature

microRNAs (13):
hsa-miR-103a-2-5p, hsa-miR-107, hsa-miR-1184, hsa-miR-1207-3p, hsa-miR-1226-3p, hsa-miR-138-2-3p, hsa-miR-149-3p, hsa-miR-296-3p, hsa-miR-4271, hsa-miR-4316, hsa-miR-665, hsa-miR-765, hsa-miR-936
